microRNA set: peptidyl-lysine methylation (GO:0018022)
Species: Homo sapiens
Database: miEAA, GO Annotations indirect mature

microRNAs (81):
hsa-miR-106b-5p, hsa-miR-1180-3p, hsa-miR-1200, hsa-miR-1225-3p, hsa-miR-1234-3p, hsa-miR-1302, hsa-miR-1306-5p, hsa-miR-130b-3p, hsa-miR-1470, hsa-miR-150-5p, hsa-miR-17-5p, hsa-miR-186-5p, hsa-miR-18a-5p, hsa-miR-20a-5p, hsa-miR-20b-5p, hsa-miR-30b-5p, hsa-miR-3120-3p, hsa-miR-3121-5p, hsa-miR-3127-3p, hsa-miR-3150b-3p, hsa-miR-32-5p, hsa-miR-330-3p, hsa-miR-331-3p, hsa-miR-345-5p, hsa-miR-3908,
hsa-miR-3943, hsa-miR-412-3p, hsa-miR-4298, hsa-miR-4324, hsa-miR-4438, hsa-miR-450b-5p, hsa-miR-4646-3p, hsa-miR-4654, hsa-miR-4668-5p, hsa-miR-4689, hsa-miR-4690-3p, hsa-miR-4707-3p, hsa-miR-4749-3p, hsa-miR-4769-5p, hsa-miR-4772-3p, hsa-miR-4784, hsa-miR-4796-3p, hsa-miR-484, hsa-miR-5089-5p, hsa-miR-518a-5p, hsa-miR-519d-3p, hsa-miR-520g-3p, hsa-miR-520h, hsa-miR-527, hsa-miR-532-5p,
hsa-miR-541-3p, hsa-miR-544b, hsa-miR-548aw, hsa-miR-548c-3p, hsa-miR-5685, hsa-miR-6078, hsa-miR-639, hsa-miR-6504-3p, hsa-miR-654-5p, hsa-miR-660-3p, hsa-miR-6720-3p, hsa-miR-6730-3p, hsa-miR-6746-3p, hsa-miR-6754-3p, hsa-miR-6756-3p, hsa-miR-6769a-3p, hsa-miR-6769a-5p, hsa-miR-6769b-5p, hsa-miR-6776-3p, hsa-miR-6782-3p, hsa-miR-6791-3p, hsa-miR-6829-3p, hsa-miR-6831-3p, hsa-miR-6835-3p, hsa-miR-6858-5p,
hsa-miR-6869-5p, hsa-miR-6887-3p, hsa-miR-7107-5p, hsa-miR-7151-3p, hsa-miR-7977, hsa-miR-93-5p
